Organism: Homo sapiens
Source: miEAA, miRPathDB GO Cellular component mature

microRNAs (5):
- hsa-miR-127-3p
- hsa-miR-3126-5p
- hsa-miR-487a-3p
- hsa-miR-539-3p
- hsa-miR-6875-5p

microRNA set: Arp2/3 protein complex
